Organism: Rattus norvegicus
Source: Gene Ontology annotations
Aspect: biological process
Evidence codes: IBA biological aspect of ancestor; IEA electronic annotation; ISO sequence orthology; ISS sequence or structural similarity

Genes annotated directly (7):
- Dnm1l (dynamin 1-like): involved in, ISS; IBA; IEA; ISO
- Fis1: involved in, ISS; IBA; IEA; ISO
- Opa1 (OPA1, mitochondrial dynamin like GTPase): involved in, IBA
- Pex11a (peroxisomal biogenesis factor 11 alpha): involved in, IEA; IBA; ISO
- Pex11b (peroxisomal biogenesis factor 11 beta): involved in, IEA; IBA; ISO
- Pex11g (peroxisomal biogenesis factor 11 gamma): involved in, IEA; IBA; ISO
- Sec16b (SEC16 homolog B, endoplasmic reticulum export factor): involved in, IEA; ISO

Genes annotated directly: involved in, ISO (4):
Acot8 Acox1 Mff Pex19

GO term: peroxisome fission
The division of a mature peroxisome within a cell to form two or more separate peroxisome compartments.
Identifier: GO:0016559
Synonyms: peroxisome division; peroxisome proliferation
Parent terms: is a organelle fission; part of peroxisome organization
